Regulator: Sox8 (SRY (sex determining region Y)-box 8)
Species: Mus musculus
Database: RegNetwork

Targets (15):
- Cebpa (CCAAT/enhancer binding protein alpha)
- Dlx5 (distal-less homeobox 5)
- Egr2 (early growth response 2)
- Hhex (hematopoietically expressed homeobox)
- Hoxc4 (homeobox C4)
- Jun (Jun proto-oncogene, AP-1 transcription factor subunit)
- Olig2 (oligodendrocyte transcription factor 2)
- Pax3 (paired box 3)
- Pou3f3 (POU domain, class 3, transcription factor 3)
- Prrx1 (paired related homeobox 1)
- Prrx2 (paired related homeobox 2)
- Sox2 (SRY (sex determining region Y)-box 2)
- Sp1 (trans-acting transcription factor 1)
- Tcf12 (transcription factor 12)
- Utf1 (undifferentiated embryonic cell transcription factor 1)
